Gene set: monobutyl phthalate
Species: Homo sapiens
Database: Harmonizome dataset CTD Gene-Chemical Interactions
Link: http://ctdbase.org/detail.go?type=chem&acc=C028577
Set type: chemical
Association: gene-chemical associations by manual literature curation
Measurement: association by literature curation

Genes (43):
ANXA5, PPARA, ACTA1, RHOC, RPS10, CFL1, PHB1, AR, EIF3B, PPARD, PPARG, VIM, RPL18A, RPL5, KRT19, HSPA5, FBL, PDIA3, LDHB, PRKCSH, KRT76, MDH2, KRT73, CLIC6, H2BC1,
EEF1B2, ACTB, OCLN, NR1I2, RBMX, YBX1, TJP1, YWHAQ, HNRNPH2, NPM1, HSPB1, SUPT16H, PGK1, PGAM2, HMGB2, TCP1, NUDC, MYH6
